Organism: Nakaseomyces glabratus CBS 138
Source: Gene Ontology annotations
Aspect: biological process
Evidence codes: IEA electronic annotation

Genes annotated directly (1):
- GLR1 (glutathione-disulfide reductase GLR1): acts upstream of or within, IEA

GO term: cellular response to menadione
Any process that results in a change in state or activity of a cell (in terms of movement, secretion, enzyme production, gene expression, etc.) as a result of a menadione stimulus. Menadione (also called vitamin K3) is a naphthoquinone having a methyl substituent at the 2-position.
Identifier: GO:0036245
Synonyms: cellular response to vitamin K3
Parent terms: is a cellular response to vitamin K
